TG(22:1(13Z)/22:1(13Z)/20:2n6)
Homo sapiens, Harmonizome dataset HMDB Metabolites of Enzymes

Link: http://www.hmdb.ca/metabolites/HMDB51633
Set type: metabolite
Association: protein-metabolite associations by manual literature curation
Measurement: association by literature curation

Genes (34):
APOA1, APOA4, APOA5, APOB, APOC3, APOE, CD36, CEL, CES1, CETP, CPT1A, CPT1B, CPT2, DGAT1, DGAT2, LIPA, LIPC, LIPE, LIPF, LIPG, LPL, MGLL, MOGAT1, MOGAT2, MOGAT3,
MTTP, P4HB, PLB1, PNLIP, PNLIPRP1, PNLIPRP2, PNPLA3, PNPLA4, SLC27A1
